Organism: Homo sapiens
Source: Harmonizome dataset NURSA Protein Complexes
Set type: protein complex
Association: protein-protein complex associations by identification of protein in complex recovered using IP-MS
Measurement: protein complex by immuno-precipitation followed by mass spectrometry

Genes (437):
DERA, RPL22, H4C1, KIF5A, CAD, ZNF483, PDE3A, MIA3, AHNAK, CAPZA1, TPI1, KIF23, RRM2, SFN, NAP1L4, TRIM21, CFL2, WDCP, DNAJA1, TSN, ACADVL, SF3B1, FASN, SIL1, HSD17B4,
MDH2, ATP5F1B, SYNE2, RPA3, RARS1, UBA52, VCP, PSMD3, ZYX, HSP90B1, CLIP1, CAPZB, CCT5, CLTCL1, TPM3, CLIC1, SPTAN1, PPIA, PSMC3, NSUN2, DSP, ST13, FEN1, NRBP1, PPP1R10,
SMC1A, IMPDH1, VCL, MAT2A, NUP205, TAGLN2, SAMHD1, QTMAN, PSMB2, DSG1, CLTC, TMF1, LDHB, PDIA6, RUVBL2, MAT2B, YWHAG, GMDS, SF3A1, EIF2S3, SERPINB6, RELCH, PTBP1, SND1, MATR3,
TYMP, SQOR, PSMB6, IDH1, HSPA6, GDI2, STAT3, NELFA, FKBP4, IDH3A, APLP2, RAB14, POLR1C, CRMP1, ACO2, NES, PPA1, TUBA3E, PRDX6, HNRNPC, PSMA7, HNRNPF, SYNRG, PSME2, TRIM28,
FLG2, SRM, MCM6, HNRNPR, EIF3E, PSME1, RAB33B, CAPNS1, PRDX1, ITGB4, ABCD2, NACA, KPNA2, RTCB, DCD, PGAM2, PLEC, TUBA1C, HSPA8, SERPINB5, CACYBP, IPO5, HCFC1, SF3B4, TRIP13,
CARS2, EIF4A1, CKB, TARS1, PSMD11, PUF60, PARP1, WASHC2A, GSPT1, UNC45A, GTF2I, PSMD1, SEC22B, BAG2, SMARCC2, TUBB4B, PSMC1, SMC3, HSPA1B, WASHC1, GCLM, HSPA9, MIA2, TKT, HNRNPD,
PHGDH, OPN5, EEF1A2, RBBP7, DNAH2, PGAM1, H2BC10, ARG1, EEF2, HNRNPK, ANXA2, HSPA1L, CTPS1, MTHFD1, FLNC, CKAP5, HSPD1, MCM3, SFPQ, RPSA, ISYNA1, RAB7A, COPA, SPTBN4, MYH9,
ASS1, YWHAB, STIP1, MCM7, AIMP1, KHSRP, PKM, AIMP2, STMN4, TPR, PRDX2, EIF4A2, TUBA4A, PPM1G, GTF3C2, PSMC5, HNRNPH1, NME1-NME2, SERPINH1, NAT10, AHCY, YWHAE, NONO, CRBN, TRIM29,
TERF2, TCP1, EEF1A1, PLOD3, PGK1, DPP8, RPL11, USP31, ATP5F1C, BSG, PFN1, TFG, CSRP1, TUBB7P, NAA50, LAMB4, CALR, XPO4, AARS1, HNRNPA2B1, LMNA, HSD17B10, XPO1, PCMT1, HNRNPUL2,
EZR, NBEAL2, ALDH16A1, PSMD12, PFN2, MCM5, GAPDH, CCAR1, SLC7A5, FHL2, RAC1, MDM4, BASP1, RAB5C, BORCS6, RAD51, PSME3, SMAD9, CCT4, IGFBP3, HSPA5, VARS1, LOC643997, RAB8A, PSMC6,
NUP93, NPEPPS, DLD, LMNB2, HSPA4, PRPF19, SF3B3, TUBB, HNRNPU, SKP1, CCT6A, UBA1, MYOF, ALDOA, PSMC2, CPS1, FUBP1, ZMAT2, RUVBL1, NUP155, HRNR, EIF3F, PSMA6, ACTG1, NUCLEOLIN,
ATP5F1A, LMNB1, ANKRD50, KIAA0319, MYL6, MSH2, LRRFIP1, JUP, GANAB, PGAM4, FLNB, HSPA2, CKAP4, WDR77, GOLGA2, TPM4, IMPDH2, CSTF2, GPI, PRDX4, DLST, TUFM, ACTG2, ATP2A1, COPB1,
RAN, LRPPRC, DDX5, TPD52, PCBP2, SEPTIN9, MCM2, ARHGAP11A, EFHB, ILF2, H2AC7, YWHAH, PSMB5, PSMD2, CCT2, CCAR2, GSN, UGP2, ACTBL2, CCDC9, VIM, MSH3, HSPA4L, WASHC5, PSMD4,
HNRNPAB, RLN2, CAND1, HSP90AA1, CAP1, ACACA, DDX39A, MSH6, UGDH, IQGAP1, GARS1, RAB11A, PSMD7, EEF1D, HK1, EIF3B, YWHAZ, LDHA, PGD, HSPH1, ALDH18A1, ACP1, KARS1, DARS1, YWHAQ,
SAE1, SEC31A, XRCC6, PSMA2, ACTR3B, TUBB6, PFKM, PCBP3, WARS1, CUL4A, TNPO2, GFPT1, PDIA3, DPYSL2, PSMB3, SNRNP200, TPD52L2, ENO1, PODXL, PPP2R2A, TUBB2A, P4HB, PFKP, SMC2, VAT1,
SQSTM1, RTN4, PC, CANX, FLNA, LAMP1, SLC35F6, CSE1L, EEF1B2, SLC3A2, TAGLN3, HSP90AB1, HADHA, SEPTIN2, PHB2, PRPH, PRKCSH, CCT8, PSMD14, PGK2, PDZD8, BZW1, ACTN4, RPS14, PCBP1,
ANP32E, NAP1L1, ACOT7, PSAT1, SYNCRIP, KIF5C, HSPB1, ENO3, PAFAH1B1, TFRC, DDB1, TTI1, CAPZA2, TERF2IP, PHB1, SPR, EFTUD2, ACAP2, EPRS1, CCT3, PCNA, POU5F1B, VPS35, ANXA5, ACLY,
TLN1, KPNB1, ANXA1, RANBP2, HLA-A, EIF2S1, HINT1, CS, CCT7, RIF1, COPS8, EEF1G

Set: NB120-3333 (PSME3)
